# enucleate erythrocyte differentiation

Organism: Mus musculus
Source: miEAA, miRPathDB GO Biological process mature

microRNAs (12):
mmu-miR-449a-5p, mmu-miR-23a-3p, mmu-miR-34c-5p, mmu-miR-34a-5p, mmu-miR-449c-5p, mmu-miR-135a-5p, mmu-miR-23b-3p, mmu-miR-511-5p, mmu-miR-449b, mmu-miR-582-5p, mmu-miR-532-5p, mmu-miR-135b-5p
